# single-species biofilm formation on inanimate substrate

Organism: Candida tropicalis MYA-3404
Source: Gene Ontology annotations
Aspect: biological process
Evidence codes: IEA electronic annotation

A process in which microorganisms of the same species attach to and grow on an inanimate surface such as a rock or pipe, and produce extracellular polymers that facilitate attachment and matrix formation, resulting in an alteration in the phenotype of the organisms with respect to growth rate and gene transcription.

Genes annotated directly: acts upstream of or within, IEA (103):
- ADH1 (Adh1p)
- ADH5 (Adh5p)
- ARG81 (Arg81p)
- BCR1 (transcription factor BCR1)
- BGL2 (glucan 1,3-beta-glucosidase)
- BRG1 (GATA-type transcription factor BRG1)
- CAS4 (Cas4p)
- CAS5 (Cas5p)
- CAT2 (carnitine O-acetyltransferase)
- CBK1 (serine/threonine protein kinase)
- CHK1 (Chk1p)
- CPH1 (homeodomain family transcription factor)
- CRZ2 (Crz2p)
- CSR1 (Csr1p)
- CTRG_00099 (CFEM domain-containing protein)
- CTRG_00478 (uncharacterized protein)
- CTRG_00944 (uncharacterized protein)
- CTRG_01728 (deoxyhypusine monooxygenase)
- CTRG_01856 (uncharacterized protein)
- CTRG_01910 (uncharacterized protein)
- CTRG_02074 (uncharacterized protein)
- CTRG_03786 (uncharacterized protein)
- CTRG_04251 (uncharacterized protein)
- CTRG_04290 (uncharacterized protein)
- CTRG_04509 (uncharacterized protein)
- CTRG_04534 (DNA-binding protein)
- CTRG_04906 (N-terminal protein methyltransferase)
- CTRG_04948 (CFEM domain-containing protein)
- CTRG_05298 (polynucleotide adenylyltransferase)
- CTRG_05301 (OSBP family protein)
- CTRG_05694 (uncharacterized protein)
- CYR1 (adenylate cyclase)
- CZF1 (Zn(II)2Cys6 transcription factor CZRF1)
- DAL81 (Dal81p)
- DSE1 (Dse1p)
- ECE1 (candidalysin)
- FAS2 (trifunctional fatty acid synthase subunit)
- FCR3 (Fcr3p)
- FGR27 (Fgr27p)
- GCA2 (Gca2p)
- GCN4 (amino acid starvation-responsive transcription factor)
- GUP1 (O-acyltransferase)
- HGC1 (cyclin)
- HSP104 (chaperone ATPase)
- IFD6 (Ifd6p)
- IPT1 (inositolphosphotransferase)
- KEM1 (chromatin-binding exonuclease)
- KIC1 (putative serine/threonine protein kinase)
- LEU3 (leucine-responsive transcriptional regulator)
- MDS3 (Mds3p)
- MED20 (Med20p)
- MET4 (Met4p)
- MKC1 (mitogen-activated serine/threonine-protein kinase)
- MOB2 (Mob2p)
- MRR2 (Mrr2p)
- NDH51 (Ndh51p)
- NDT80 (transcription factor)
- NOT3 (CCR4-NOT core subunit)
- NOT4 (CCR4-NOT core ubiquitin-protein ligase subunit)
- NUP85 (Nup85p)
- PDX1 (Pdx1p)
- PEP12 (SNAP receptor)
- PGA26 (Pga26p)
- PGA7 (Pga7p)
- PHR1 (Phr1p)
- PIKA (1-phosphatidylinositol 4-kinase)
- PMT1 (dolichyl-phosphate-mannose-protein mannosyltransferase)
- PMT2 (dolichyl-phosphate-mannose-protein mannosyltransferase)
- PMT4 (dolichyl-phosphate-mannose-protein mannosyltransferase)
- PMT6 (dolichyl-phosphate-mannose-protein mannosyltransferase)
- RAS1 (Ras family GTPase)
- RBT5 (Rbt5p)
- RHR2 (glycerol-1-phosphatase)
- RIX7 (putative AAA family ATPase)
- ROB1 (Zn(II)2Cys6 transcription factor ROB1)
- SMI1 (Smi1p)
- SNF5 (Snf5p)
- SOH1 (Soh1p)
- SRB9 (Srb9p)
- STE2 (alpha-factor pheromone receptor)
- SUC1 (transcription factor)
- SUN41 (putative glucosidase)
- SUR7 (Sur7p)
- SUV3 (ATP-dependent RNA helicase)
- TAF14 (TATA-binding protein-associated factor)
- TEC1 (transcription factor TEC1)
- TPK2 (cAMP-dependent protein kinase catalytic subunit)
- TRY3 (Try3p)
- TRY4 (Try4p)
- TRY5 (Try5p)
- TRY6 (Try6p)
- TYE7 (regulatory transcription factor TYE7)
- UGA33 (Uga33p)
- VPS1 (dynamin-like GTPase)
- WAR1 (War1p)
- WH11 (Wh11p)
- WOR1 (transcription factor WOR1)
- XOG1 (glucan 1,3-beta-glucosidase)
- YAK1 (serine/threonine protein kinase)
- ZCF31 (Zcf31p)
- ZCF39 (Zcf39p)
- ZCF8 (Zcf8p)
- ZNC1 (Znc1p)

Identifier: GO:0044011
Parent terms: is a single-species submerged biofilm formation
